GO term: cardiac right atrium morphogenesis
Species: Bos taurus
Database: Gene Ontology annotations
Description: The process in which the right cardiac atrium is generated and organized.
Identifier: GO:0003213
Parent terms: is a cardiac atrium morphogenesis
Aspect: biological process
Evidence codes: IEA electronic annotation

Genes annotated directly (2):
- SHOX2 (SHOX homeobox 2): involved in, IEA
- NOTCH1 (notch receptor 1): involved in, IEA
